Organism: Xenopus tropicalis
Source: Alliance of Genome Resources disease annotations
Evidence codes: IEA electronic annotation

Associated genes (3):
- tmc8 (transmembrane channel like 8): implicated via orthology, IEA based on TMC8 (Hsa)
- tmc6 (transmembrane channel like 6): implicated via orthology, IEA based on TMC6 (Hsa)
- cib1 (calcium and integrin binding 1): implicated via orthology, IEA based on CIB1 (Hsa)

Further genes annotated to more specific terms (1):
- rhoh (ras homolog family member H)

Disease: epidermodysplasia verruciformis
A primary immunodeficiency disease that is characterized by increased susceptibility to infection with specific human papillomavirus (HPV) genotypes, usually beta-HPV strains, and to the oncogenic potential of some of them, mainly HPV5 and HPV8. Affected individuals develop disseminated flat wart-like and pityriasis versicolor-like cutaneous lesions in childhood or adolescence. Associated with a high risk of carcinoma and has symptom lesions on the body.
Identifier: DOID:13777
Synonyms: EV; Lewandowsky Lutz disease; Lewandowsky-Lutz syndrome; Lutz-Lewandowsky epidermodysplasia verruciformis
Parent terms: is a autosomal recessive disease; is a skin papilloma; is a primary immunodeficiency disease
Child terms with annotated genes: immunodeficiency 129 (1)
